Organism: Mus musculus
Source: MSigDB 2026.2.Mm, GO biological process

Members (5):
Adipoq, Pdgfa, Pdgfrb, Vangl2, Pdgfb

Gene set: GOBP_CELL_MIGRATION_INVOLVED_IN_KIDNEY_DEVELOPMENT
cell migration involved in kidney development
Exact source: GO:0035787
